microRNA set: aggresome assembly (GO:0070842)
Species: Rattus norvegicus
Database: miEAA, GO Annotations indirect mature

microRNAs (2):
- rno-miR-29a-3p
- rno-miR-9a-5p
